glaucoma 3, primary congenital, E
Homo sapiens, GenCC gene-disease validity submissions

Identifier: MONDO:0014998

Genes (1):
- TEK (TEK receptor tyrosine kinase): strong (autosomal dominant, Labcorp Genetics (formerly Invitae)) PMID:25202984 PMID:27270174; strong (autosomal dominant, PanelApp Australia) PMID:19888299 PMID:27270174
